Gene list: Norovirus Hu/GII-4/CGMH04/2006/TW full_polyprotein 1..1699
Species: Homo sapiens
Database: Enrichr library Virus-Host PPI P-HIPSTer 2020
Set type: human proteins that interact, or are predicted to interact, with a virus or viral protein
Resource: http://phipster.org/

Genes (53):
PKM ATM APP YWHAG SNRPD1 MSN SFN NPM1 ABL1 EZR YWHAQ WASF1 DIAPH1 FASLG STAT3 VCP TRAF2 PLEC LILRB1 ESR1 TAP2 EVL TERF1 HSP90AB1 VARS1
BAG3 SQSTM1 YWHAZ CBX5 GRB2 STAT1 SRC F2 YWHAE HSP90AA1 CSNK2A1 TRIB3 CTNNB1 TP53 YWHAB CALR SRPK2 FN1 CD8A CUL3 BRCA1 SUMO2 CDK2 TERF2 EP300
VCAM1 CUL1 YWHAH
